# negative regulation of amniotic stem cell differentiation (GO:2000798)

Organism: Rattus norvegicus
Source: miEAA, GO Annotations indirect mature

microRNAs (1):
rno-miR-29a-3p
